# High urine occult blood

Organism: Homo sapiens
Source: Enrichr library DisGeNET
Set type: genes associated with a disease
Resource: https://www.disgenet.org

Genes (41):
AGXT, APOA1, APRT, B2M, CD2AP, CFH, CFHR5, CLDN16, CLDN19, COL4A1, COL4A3, COL4A4, CTLA4, DNASE1L3, FGA, GLA, GRHPR, HBB, HLA-DPB1, HMOX1, HOGA1, HPRT1, ITGA6, ITGB4, LMX1B,
LYZ, MMACHC, MYH9, MYO1E, NOTCH2, NUP93, PRTN3, PTPN22, SERPINF2, SLC37A4, SLITRK6, TREX1, TSC1, TSC2, UMPS, YAP1
